Organism: Xenopus laevis
Source: Gene Ontology annotations
Aspect: biological process
Evidence codes: IMP mutant phenotype

Genes annotated directly (1):
- wnt4.L (Wnt family member 4 L homeolog): acts upstream of or within, IMP PMID:19793883

GO term: nephrostome development
The process whose specific outcome is the progression of the nephrostome over time, from its formation to the mature structure. The nephrostome is the opening of the pronephros into the body cavity.
Identifier: GO:0039018
Parent terms: is a animal gross anatomical part developmental process; part of pronephros development
